# DMRTB1 (DMRT like family B with proline rich C-terminal 1)

Organism: Homo sapiens
Source: ChEA3 tissue library, muscle
Content: genes co-expressed with the factor in samples of this tissue

Co-expressed genes (300):
KRTAP10-7, NANOS2, ALOXE3, EVPLL, LGI3, HCG4P8, OC90, TEX19, CRYBA4, OR7E35P, NHLH1, LL0XNC01-16G2.1, TUBB8P7, TMEM95, FMR1NB, HTR3C, RP11-751L19.1, RP11-529A4.12, NPBWR1, HLA-G, PLA2G12B, DHDH, CABP2, RPS5P7, CHRNA2,
RP1-102G20.2, CFAP144P1, TNK1, CRYBB2, RP1-37N7.5, AP000593.5, CRLF2, PNLDC1, XRCC6P1, KRTAP10-4, NLRP7, TIGD3, U82695.5, HSPD1P10, CIR1P2, HSPA6, VCX3A, HMGB1P26, CFAP53, OR7E11P, THOC6, CCDC187, DNMT3L, ATP2B3, RP11-358N4.3,
RIPPLY1, PRR30, RP11-505O17.1, MYLKP1, TPSP2, TUBB8P8, KRT18P3, KRT78, AP000648.6, VCX, TRIML2, PRSS29P, FOXJ1, OR14I1, NUDC, DEDD2, TMPRSS9, KRTAP10-3, ACSM1, RP11-720N19.1, ZFAND2A, MRGPRX2, SERINC4, IMPDH1P10, TARM1,
HSPA7, RLN3, DHX34, CD1A, PRSS55, RP11-358N4.6, TEKT3, SERPINC1, AC114814.2, KRTAP19-5, MTND4P24, RP11-434D2.11, IGBP1P4, TCERG1L, EDN2, KRT18P16, ERICH5, GLOD5, HSPH1, MTND5P11, BTN1A1, PRM1, NSG2, DNAAF3, PUDPP3,
GALNT9, SLC25A41, HSPA1L, MEF2B, IL31, IFNL2, TRIM64DP, MMP25, RP11-309L24.6, VSTM1, RP11-616M22.9, DNAH17, KRT8P23, DRD5, RCC2P3, LHX5, CTB-60E11.11, PLK5, SSX4, SSX4B, SLC22A1, RSRC2, NAP1L4P2, OPN1MW2, AMYP1,
TULP2, DNAI2, STIP1, SCGB1D4, TNN, TUBB8, MAEA, ARL14, LELP1, FAM90A1, GLT6D1, GIP, PPP1R15A, AC226119.4, ASPHD2, MGAT5B, LACTBL1, CTC-661I16.2, RSPH10B2, ASNSP6, SELPLG, MOGAT2, WAS, MFAP1P1, RP11-157F24.1,
TAF7L, TMPOP1, NANOS3, ZNRF4, CHORDC1, RP11-807H22.5, IL20, PGBP, TSPYL2, ACTRT2, PHYHIP, PCNPP3, CACYBP, RP6-43L17.2, CRYBB1, RP11-89B16.2, RP11-149P14.1, UBE2V1P4, KRT18P48, ZBTB46, AL590235.1, CFAP57, SSTR3, DUSP5P2, PDZK1,
CARD11, BFSP1, TAF7, MEIOSIN, RP6-43L17.1, RP11-599B13.9, PROZ, KPNA7, C9orf57, RP11-665C14.1, NEK11, SLC25A5P4, RP11-504E21.1, NPIPB7, FBXL14, OR6D1P, VCX3B, CTD-2613O8.1, ASCL1, FNDC9, RP11-134L4.2, OR7E158P, RPL13AP2, MTRNR2L3, SYT3,
RP11-93K22.1, FAM53A, HMOX1, IFNL1, AHSA1, MTCO3P22, GARIN3, TRIML1, KRT18P17, RP5-850E9.3, PNOC, TEKT1, RP11-10A2.1, AF241726.2, HSPE1, RDH12, RAB17, DAGLB, BAG3, IFNA2, KCNK18, HNF1B, AMY1C, CCDC9, MTND4P12,
CRTC2, POU2F2, RP11-700F16.2, KRTAP10-11, SART1, CPNE6, C2orf78, ARL14EPL, HP, NUTM2HP, GCNA, FAM47DP, GADD45G, OR7E106P, RP11-313I2.7, AL137860.1, PLA2G1B, LHX8, LCK, CHORDC2P, ZNF646, C4orf50, RNASE10, KRTAP10-1, ZFR2,
GPA33, ARSH, MRPL18, GRHL3, RP11-240B13.2, E2F4P1, PLB1, CTD-2587H24.4, RP11-365D9.1, RPL6P5, TEX14, RP11-76N22.1, RPL36P1, RP11-106J23.1, MAS1, TNP2, AKR1C6P, CCDC88B, RHNO1, KLK6, ADM5, ALOX12B, GTF2IRD2P1, OR9G1, AC243756.1,
RP11-344N17.12, PRKD2, HSPA4L, GCGR, RANGAP1, EEF1DP8, GTF2IRD1, THAP4, PINX1, OR2BH1P, SPOUT1, IL12A, HSPE1P24, CCDC81, SALL3, TRPC2, RP11-498M14.2, TAS2R2, CHRNA4, RP11-345K9.3, SACK1G, EVPL, AL513523.1, AL513523.2, ABL2
